GeneRIF Biological Term Annotations
Organism: Homo sapiens
Source: Harmonizome
Statements describing functions of genes distilled from biomedical publications

IL10, IL6 (d050)
ELF3, ETV3 (etv3; ets variant 3.  (NCBI Entrez Gene Database, 2117))
DLG2, GLUD1, GLUD2, GRID2, GRM1 (glud2; glutamate dehydrogenase 2. The protein encoded by this gene is localized to the mitochondrion and acts as a homohexamer to recycle glutamate during neurotransmission. The encoded enzyme catalyzes the reversible oxidative deamination of glutamate to alpha-ketoglutarate. This gene is intronless.[provided by RefSeq, Jan 2010] (NCBI Entrez Gene Database, 2747))
DNAAF4, PDE7B, TCF12, ZNF280D (znf280d; zinc finger protein 280D.  (NCBI Entrez Gene Database, 54816))
HRAS, KRAS (rasopathy)
NOL7, THBS1 (nol7; nucleolar protein 7, 27kDa.  (NCBI Entrez Gene Database, 51406))
ACE, AGTR1, AGTR2 (met235thragt)
CRISPLD2, IL19 (endotoxic)
APOA1, LIPG (aimediated)
ATXN7, ATXN7L3, ENY2, H2AC20, H2BC21, USP22 (tftcstaga)
NAT1, NAT9, RPTOR, NHERF1 (nat9; N-acetyltransferase 9 (GCN5-related, putative).  (NCBI Entrez Gene Database, 26151))
CEP164, DCDC2, INVS, MRE11, ZNF423 (nephronophthisisrelated)
NHEJ1, XRCC4 (xrcc41157)
H2AX, HSP90AA1, PIH1D1, POLR2A, RPAP3, RUVBL2 (rpap3; RNA polymerase II associated protein 3. This gene encodes an RNA polymerase II-associated protein. The encoded protein may function in transcriptional regulation and may also regulate apoptosis. Alternatively spliced transcript variants have been described. [provided by RefSeq, Mar 2009] (NCBI Entrez Gene Database, 79657))
AKT1, MIR7-1, MIR7-2, MIR7-3, PIK3R3, TLR9 (pik3r3akt)
APOB, APOE, ESR1 (xba)
APP, BRI3, ITM2B (betasecretases)
GLI1, GLI2, SHH, ULK3 (ulk3; unc-51 like kinase 3.  (NCBI Entrez Gene Database, 25989))
AGRP, MC3R, MC4R (melanocortin3)
COG5, GDF5, MCF2L (mcf2l; MCF.2 cell line derived transforming sequence-like.  (NCBI Entrez Gene Database, 23263))
CHEK2, MAPK14, PPM1D, TP53 (chk2p53)
ATXN7L3, ENY2, USP22 (eny2; enhancer of yellow 2 homolog (Drosophila).  (NCBI Entrez Gene Database, 56943))
FHOD3, SRF (fhod3; formin homology 2 domain containing 3. Proteins that contain formin (FMN1; MIM 136535) homology (FH) domains, such as FHOD3, play a role in regulation of the actin cytoskeleton (Kanaya et al., 2005 [PubMed 15966898]).[supplied by OMIM, Apr 2010] (NCBI Entrez Gene Database, 80206))
NEWENTRY, SPN (jl1; cell line derived from pleura (Cancer Cell Line Encyclopedia))
CHMP1A, CHMP1B, CHMP3, CHMP7, STAMBP, USP8 (chmp7; charged multivesicular body protein 7.  (NCBI Entrez Gene Database, 91782))
DCT, PPP3CB (wm35)
PROS1, TFPI (tfpialpha)
CTLA4, SLC4A2 (slc4a2; solute carrier family 4 (anion exchanger), member 2.  (NCBI Entrez Gene Database, 6522))
DEFA1, DEFA3 (drugsusceptible)
CCL5, ESR1, SOD1 (iso)
